positive regulation of protein catabolic process
Aspergillus nidulans FGSC A4, Gene Ontology annotations

Any process that activates or increases the frequency, rate or extent of the chemical reactions and pathways resulting in the breakdown of a protein by the destruction of the native, active configuration, with or without the hydrolysis of peptide bonds.

Identifier: GO:0045732
Synonyms: positive regulation of cellular protein breakdown; positive regulation of cellular protein catabolic process; positive regulation of cellular protein catabolism; positive regulation of cellular protein degradation; positive regulation of protein breakdown; positive regulation of protein catabolism
Parent terms: is a positive regulation of catabolic process; is a regulation of protein catabolic process; is a positive regulation of protein metabolic process
Regulates: positively regulates protein catabolic process
Child terms with annotated genes: positive regulation of proteasomal protein catabolic process (5); positive regulation of ubiquitin-dependent protein catabolic process (6)
Aspect: biological process
Evidence codes: IEA electronic annotation

Genes annotated directly (2):
- rpt1 (proteasome regulatory particle base subunit RPT1): involved in, IEA
- ANIA_02213 (proteasome regulatory particle base subunit RPT2): involved in, IEA

Further genes annotated to more specific terms (6):
ANIA_07554, ANIA_00814, ANIA_00819, ANIA_02965, hulA, ANIA_01982
